# MP_INCREASED_IGG2C_LEVEL

Organism: Mus musculus
Source: MSigDB 2026.2.Mm, Mammalian Phenotype Ontology

greater than normal immunoglobulin class G2c level

Members (11):
Dlk1, Btn2a2, Cd79a, Il4, Nlrp6, Pycard, Ighg2c, Ftx, Cd274, Rgs13, Traf3ip2

Exact source: MP:0008896
